GO term: 3-hydroxybutyrate dehydrogenase activity
Species: Bos taurus
Database: Gene Ontology annotations
Description: Catalysis of the reaction: (R)-3-hydroxybutanoate + NAD+ = acetoacetate + H+ + NADH.
Identifier: GO:0003858
Parent terms: is a oxidoreductase activity, acting on the CH-OH group of donors, NAD or NADP as acceptor
Aspect: molecular function
Evidence codes: IBA biological aspect of ancestor; IDA direct assay; IEA electronic annotation; ISS sequence or structural similarity

Genes annotated directly (2):
- BDH1 (3-hydroxybutyrate dehydrogenase 1): enables, IDA PMID:8679568; IEA; IBA
- BDH2 (3-hydroxybutyrate dehydrogenase 2): enables, IEA; IBA; ISS
